Organism: Escherichia coli K-12
Source: Gene Ontology annotations
Aspect: molecular function
Evidence codes: IDA direct assay; IEA electronic annotation

Genes annotated directly (1):
- ssuE: enables, IEA

Complexes and other annotated entities (1):
- FMN reductase complex: enables, IDA PMID:10480865

GO term: FMN reductase (NADPH) activity
Catalysis of the reaction: FMNH2 + NADP+ = FMN + NADPH + 2 H+.
Identifier: GO:0052873
Synonyms: NADPH dehydrogenase (FMN) activity
Parent terms: is a FMN reductase [NAD(P)H] activity
